RNA-binding protein and cell line: XRCC6 K562
Species: Homo sapiens
Database: ENCODE eCLIP, as collected in the RBP Gene Set Collection v1.0
Content: genes whose RNA carries reproducible eCLIP peaks of the protein in the named cell line

Bound RNAs (684):
SNORD121A, ZNF451, CREBRF, VEGFA, UBE3A, THUMPD3-AS1, CRKL, GATD1, RNA5SP242, YIPF5, WDR6, AP3B1, TOMM20, SNORD35B, RPL21, TRA2A, PLEKHM2, TLK1, PPP1CA, LIMD1-AS1, RPS16, VPS13B, RPS20, UBN2, HSPG2,
PRRC2B, AK2, MED24, PTK2, EPS15, UBAP2, HP1BP3, PLEKHA4, BSG, RBAK, ZC3H14, CKB, SHCBP1L, PEDS1, RAB10, FUBP3, UQCC1, SCLT1, CBX4, SNORD98, MED16, BMP2K, SYCP2L, LSM14B, PLEKHA8P1,
MYH10, KMT5A, RUSF1, SNHG32, CPED1, NOP58, HS2ST1, ARPC4-TTLL3, DHFR, SNORD124, KMT2A, YEATS2, BUB1, NUBP2, ZMYND8, RPL22, SNORD70, VTRNA2-1, PLEC, MSMO1, RNGTT, YY1AP1, CYTH2, LMAN1, NFE2L2,
NBEAL2, NME3, CDK1, GLB1, DLK1, RSRP1, ACBD3, EP400, DDX27, PUM1, TMEM165, GCN1, NPLOC4, NPRL3, CTNNB1, OAZ1, HGS, FBRSL1, OGA, FXYD5, PRSS21, KANSL1, BCR, EEF2, VPS13D,
BCAT2, SLC25A28, DDX46, DYRK1A, CTBP1, CROCCP2, ZCCHC7, SCMH1, THOC6, EHBP1, ERI3, MBNL1, TSR1, NARF, REX1BD, RPS12, UBC, FZD3, CSNK1E, ERCC6L2, NELFE, AKT1, ZNF511-PRAP1, NDUFA10, PDCD6IP,
TAL1, TRIR, PILRB, LINC02864, TNK2, RABL6, HERC1, SRSF3, SH3GL1, CREBZF, RNA5SP370, IER3, RBAK-RBAKDN, DRD4, PPIA, SPTB, MAPK1, GINM1, LRRC61, TMEM259, CBL, FHOD1, DECR2, DLGAP4-AS1, FUBP1,
XPO6, MAGEB17-AS1, TGFBR1, CPNE7, COQ8A, RICTOR, SNRPF, U2, RPL4, PGGHG, SNORD42B, CENPE, KNOP1, ARID3A, NIPA1, GGA2, EIF3B, RPS6KC1, AGO2, RSRC1, SNX14, P2RY1, CD63, UBXN7, PPP1R12C,
SNORD50B, OR1F1, MYC, MAPKAPK2, DCAF6, YBX1, PA2G4, H4C9, DEK, CLASP2, BCL2L2-PABPN1, FANCA, RNF149, SLC43A3, DUS1L, KIFC2, KCTD7, MAP3K4, E4F1, DDX17, SNORD102, INTS1, TMC6, FASN, ROR2,
SNORD121B, MICALL2, DYNC2I2, RNA5SP325, CDK19, RPS11, MAN2A2, KMT2C, VIRMA, VTRNA1-3, CSNK1A1, MNMIP1, MATR3, POLE, USP16, FOXK2, PRKCA, PAMR1, MACROH2A1, COL22A1, RRP1, SNORD4A, TFRC, SNORD48, SNORD90,
LARP4B, NME4, RPSA, DDX5, MVD, CAPN15, RESF1, MAPK8IP3, CXXC1, P4HA1, ACIN1, ADAM15, TBC1D5, HIPK3, SNORA62, TRPC4AP, OR51B5, SNAPC5, CEP170, KMT2D, RNA5SP481, ATAD3B, AIG1, HSPA1B, MSH6,
NAP1L4, HCFC1, MRPS6, MLXIP, CCDC26, SNORD70B, DNAJC8, ICAM5, UBAP1, SDF4, TENT2, PARP2, TAF7, GTF3C1, ELP2, MRFAP1, ATP2A2, SNORD111B, BBC3, ANAPC2, CBFB, FBXO42, SPEN, LSM12, GAS5,
IRAK1, DNAJB6, AP2A2, CPSF6, RBM14-RBM4, ZKSCAN3, PRPF40A, ZFAS1, UBR4, SLC35F5, COLGALT1, CLCN7, AHNAK, SND1, VCL, GPCPD1, BOD1L1, ZNF767P, CLCN3, OAT, KCNQ1OT1, CTTN, ADAMTS14, ARVCF, SNHG16,
ULK1, SNF8, SNHG29, SEMA4C, SNORD1B, PTPRVP, ANKRD20A11P, PRKDC, SETD5, PSME4, USP25, GUK1, PKP3, LDB1, MXD3, RPL3, MED12L, MED15, ANKRD20A21P, DDX3X, BLOC1S6, TRIM56, LRPPRC, ADAM9, FCHSD1,
CDK6, IPO5, AKT2, PEDS1-UBE2V1, GANAB, SLC39A7, H2BC21, LINC01029, SENP6, GABRG3, TKT, ZBTB7A, ADARB1, FAM76B, DYNC1H1, KCTD2, IFRD1, PTDSS2, PPP4R2, ARHGAP4, SLC39A14, CCDC82, FLVCR2, DHPS, HERC2P3,
NFATC3, RPS6KA3, HAGHL, NDUFB11, BCL9L, DPP7, SEC24A, HNRNPA3, ANAPC5, NADK2, ZNF587, F11R, GIPR, DGCR2, RNU6-9, PTMS, SGSM3, FAM234B, ARFGAP2, FAM178B, SNX29, POLG-DT, PUM2, SSRP1, PFKL,
HEXIM1, ABCA7, ERCC1, TSC1, FAF1, MTA2, LSS, SNORD11, ST20, HSP90AA1, SPAG9, TRIP10, CCDC200, PSAP, EEF1G, RBM14, ZNF638, RILPL1, POLR2A, BET1L, UBAC1, LMNB2, GLUL, RHOT2, PHPT1,
ATXN2, SNRPB, INTS11, ARHGEF10, SLC25A3, NECAB3, RHBDL1, TMEM74B, MRPL14, DDB1, LINC02476, SNRNP70, STAG3L5P-PVRIG2P-PILRB, SEMA4B, THOP1, CCDC91, ABL1, ESYT2, ARID1A, CDK12, MIR17HG, CDK10, ERMAP, H2AC17, ST20-MTHFS,
ZNF292, CLCC1, SUPT6H, UBE2I, TCERG1, COL18A1, USP32, SACK1A, STXBP2, GTF3C2, CBFA2T3, CLK2, SNORA78, ITFG1, KBTBD11-OT1, SNORD101, IMMP2L, MARCHF6, LRBA, DNAJC6, FURIN, MACF1, UBE2D3, PGBD2, CALM1,
ZNF511, SNORD14B, UBP1, JPT2, OXSR1, ALDOA, SNHG9, PDK1, MIR142HG, PRMT1, SF3B1, GOLGA4, SNX9, DDX6, RN7SKP255, CHTF18, TANGO2, RC3H2, SNORD43, IFT122, CTPS1, FGF13, DNAJB1, ATXN7L3, AGAP3,
PLXDC1, SRSF4, TALDO1, PTP4A3, ARL15, TUBA1C, NAA10, SLC5A3, LENG8, TAOK1, MON2, FMC1-LUC7L2, THAP9-AS1, CEP295, HSD3B7, RNA5SP387, ATG9A, RPL23A, PKN3, EZH2, RXRB, 5S_rRNA, PTOV1, ARHGAP19, RFC1,
ABO, MIB2, FLNA, SNORD91A, ZNF768, JARID2, TPD52L2, OGFOD3, RNA5SP444, PPIL2, ZDHHC8, LINC03009, CEP250, IGFL2-AS1, TPTEP2-CSNK1E, VTRNA1-1, RBM8A, HDLBP, PABPN1, NEAT1, NMU, SNORD72, NUP214, RCOR1, SRSF7,
SIK3, PLXNA3, TMPPE, ENOSF1, ZFAND5, SNORD11B, SPPL2B, ARPC5, UPF2, CUL3, TAF1D, CMIP, PDIA5, LRCH4, DCAF16, ANKRD28, CARHSP1, DDOST, RPS3, PPP2R5C, WASH3P, RBM28, RANBP10, PRPF38A, QPRT,
NAF1, CTC1, SNORD18C, RPS13, NUP153, EIF2AK1, NOB1, CCAR1, HBG2, TBCD, DAZAP1, COX5B, PI4KA, DCXR, BRD2, MTA1, SCRIB, AKNAD1, HMGCR, RPL36, UBA1, RAC3, CPSF1, ARL8B, SEPTIN9,
WWC2, MSL1, USP48, MIR3667HG, UQCR11, CALM2, STX4, SNORD12B, CYBRD1, TCF25, SF3B3, LINC00533, REPIN1, RNA5SP259, HDDC2, LGR4, ZNF775, SREBF2, EZH1, SEMA7A, GGA3, RPS5, GPI, H3-3B, SPN,
TUBGCP3, COMT, SDF2L1, SAR1A, LRCH3, SCARNA9, SNHG5, NASP, TEX22, RPL37, PHF3, ARHGAP19-SLIT1, PRKCB, KIF2C, EPB41, GTPBP4, LRRC8D, TTLL3, SART1, GAK, SNORD7, FBXO11, PTPN12, ABCA13, STARD3,
ZFPM1, ADAR, OPLAH, KDM5B, RN7SKP90, NCAM2, KDM4B, MAN1A2, RTCA, ATP11B, SREBF1, CDYL, RNA5SP289, B3GALT1-AS1, EIF4G1, HBE1, SNORD15B, LZTR1, HIC2, PGD, ISYNA1, KDM6A, SNORD3B-1, RNA5SP389, TNPO2,
RNF168, INTS13, KCNH2, GOLGA3, RN7SKP230, RNA5SP355, DGCR8, RNA5SP145, COPE, PRRC1, KLHL22, SNHG30, JUN, SSB, SNORD1A, SEC31A, TNRC6A, ANKRD11, OGT, ACO2, ATN1, MBOAT2, CORO1C, FASTKD1, GMPR,
PYCR2, H3C12, LAMA5, SGMS1, FBXW2, LUC7L2, RNPS1, HNRNPU, MLF2
